Organism: Homo sapiens
Source: miEAA, NPInter mature

microRNAs (32):
- hsa-miR-106a-3p
- hsa-miR-1224-3p
- hsa-miR-127-5p
- hsa-miR-129-2-3p
- hsa-miR-129-5p
- hsa-miR-138-2-3p
- hsa-miR-143-3p
- hsa-miR-145-3p
- hsa-miR-151a-3p
- hsa-miR-151b
- hsa-miR-196b-3p
- hsa-miR-199a-5p
- hsa-miR-199b-5p
- hsa-miR-214-5p
- hsa-miR-224-5p
- hsa-miR-28-3p
- hsa-miR-296-3p
- hsa-miR-299-3p
- hsa-miR-3139
- hsa-miR-3184-3p
- hsa-miR-338-3p
- hsa-miR-378b
- hsa-miR-379-3p
- hsa-miR-423-5p
- hsa-miR-4458
- hsa-miR-486-3p
- hsa-miR-5195-3p
- hsa-miR-542-3p
- hsa-miR-582-3p
- hsa-miR-668-3p
- hsa-miR-708-3p
- hsa-miR-877-3p

microRNA set: DIO3OS
